# Lntermediate perivascular reticular cell, Spleen

Organism: Mus musculus
Source: singleCellBase
Tissue: Spleen

Markers, PMID 30988302 (2):
- Eng (endoglin)
- Ly6a (lymphocyte antigen 6 family member A)

Papers: Origin and differentiation trajectories of fifibroblastic reticular cells in the splenic white pulp
